# follicle-stimulating hormone activity

Organism: Canis lupus familiaris
Source: Gene Ontology annotations
Aspect: molecular function
Evidence codes: IEA electronic annotation; ISS sequence or structural similarity

The action characteristic of follicle-stimulating hormone (FSH), a gonadotrophic glycoprotein hormone secreted, in mammals, by the anterior pituitary gland. Upon receptor binding, FSH stimulates growth of Graafian follicles in the ovaries in females, and stimulates the epithelium of the seminiferous tubules to increase spermatogenesis.

Genes annotated directly (2):
- FSHB (follicle stimulating hormone subunit beta): enables, IEA
- CGA (glycoprotein hormones, alpha polypeptide): enables, IEA; ISS

Identifier: GO:0016913
Synonyms: follicle stimulating hormone activity; follitropin activity; FSH activity
Parent terms: is a hormone activity
